AKR1B10
Homo sapiens, miEAA, miRTarBase mature

microRNAs (34):
- hsa-miR-1244
- hsa-miR-142-3p
- hsa-miR-145-5p
- hsa-miR-15a-5p
- hsa-miR-15b-5p
- hsa-miR-16-5p
- hsa-miR-195-5p
- hsa-miR-3123
- hsa-miR-3136-5p
- hsa-miR-3179
- hsa-miR-325
- hsa-miR-3611
- hsa-miR-3919
- hsa-miR-3940-3p
- hsa-miR-424-5p
- hsa-miR-4439
- hsa-miR-452-5p
- hsa-miR-4676-3p
- hsa-miR-497-5p
- hsa-miR-548ao-5p
- hsa-miR-548ax
- hsa-miR-5585-5p
- hsa-miR-628-3p
- hsa-miR-648
- hsa-miR-6760-5p
- hsa-miR-6838-5p
- hsa-miR-6864-5p
- hsa-miR-6878-5p
- hsa-miR-7515
- hsa-miR-892c-3p
- hsa-miR-9-5p
- hsa-miR-922
- hsa-miR-943
- hsa-miR-98-5p
